Compound: NEFAZODONE HYDROCHLORIDE
Species: Homo sapiens
Database: DSigDB
Evidence: text mining of abstracts

Genes named with it (1):
- DDR2 (discoidin domain receptor tyrosine kinase 2): PMID 20138254, 21694615, 23728643, 22097187, 20680187, 24276357
